Organism: Homo sapiens
Source: miEAA, miRTarBase mature

microRNAs (2):
hsa-miR-1226-3p, hsa-miR-24-3p

microRNA set: UQCC1
